Organism: Homo sapiens
Source: Alliance of Genome Resources disease annotations
Evidence codes: IAGP association of genotype and phenotype; IEA electronic annotation; IEP expression pattern

Associated genes (28):
- SCLT1 (sodium channel and clathrin linker 1): implicated via orthology, IEA based on Sclt1 (Mmu)
- AKT1 (AKT serine/threonine kinase 1): implicated via orthology, IEA based on Akt1 (Rno)
- CD14 (CD14 molecule): marker, IEP PMID:20555320
- SLC4A2 (solute carrier family 4 member 2): marker via orthology, IEA based on Slc4a2 (Rno)
- CYS1 (cystin 1): implicated via orthology, IEA based on Cys1 (Mmu)
- IFT88 (intraflagellar transport 88): implicated via orthology, IEA based on Ift88 (Mmu)
- PKD1 (polycystin 1, transient receptor potential channel interacting): implicated via orthology, IEA based on Pkd1 (Mmu)
- MTOR (mechanistic target of rapamycin kinase): implicated via orthology, IEA based on Mtor (Rno)
- PIK3CA (phosphatidylinositol-4,5-bisphosphate 3-kinase catalytic subunit alpha): marker via orthology, IEA based on Pik3ca (Rno)
- ACE (angiotensin I converting enzyme): marker via orthology, IEA based on Ace (Rno)
- DZIP1L (DAZ interacting zinc finger protein 1 like): implicated via orthology, IEA based on Dzip1l (Mmu)
- ARL3 (ARF like GTPase 3): implicated via orthology, IEA based on Arl3 (Mmu)
- ALG9 (ALG9 alpha-1,2-mannosyltransferase): implicated, IAGP
- NEK8 (NIMA related kinase 8): implicated via orthology, IEA based on Nek8 (Mmu)
- GPBAR1 (G protein-coupled bile acid receptor 1): marker, IEP PMID:28543567
- TMEM67 (transmembrane protein 67): implicated via orthology, IEA based on Tmem67 (Rno)
- PANX1 (pannexin 1): marker via orthology, IEA based on Panx1 (Rno)
- AQP1 (aquaporin 1 (Colton blood group)): marker via orthology, IEA based on Aqp1 (Rno)
- ELN (elastin): marker via orthology, IEA based on Eln (Rno)
- TSC1 (TSC complex subunit 1): implicated via orthology, IEA based on Tsc1 (Mmu)
- CYP4A22 (cytochrome P450 family 4 subfamily A member 22): marker via orthology, IEA based on Cyp4a1 (Rno), Cyp4a2 (Rno), Cyp4a3 (Rno), Cyp4a8 (Rno)
- CDC25A (cell division cycle 25A): marker, IEP PMID:22155366 | marker via orthology, IEA based on Cdc25a (Rno)
- NEK1 (NIMA related kinase 1): implicated via orthology, IEA based on Nek1 (Mmu)
- CYP4A11 (cytochrome P450 family 4 subfamily A member 11): marker via orthology, IEA based on Cyp4a1 (Rno), Cyp4a2 (Rno), Cyp4a3 (Rno), Cyp4a8 (Rno)
- C3 (complement C3): marker, IEP PMID:17960140
- PKHD1 (PKHD1 ciliary IPT domain containing fibrocystin/polyductin): implicated, IAGP PMID:12874454; IAGP PMID:11919560 | implicated via orthology, IEA based on Pkhd1 (Mmu), Pkhd1 (Rno); IEA based on Pkhd1 (Rno) | marker via orthology, IEA based on Pkhd1 (Rno)
- CFTR (CF transmembrane conductance regulator): marker via orthology, IEA based on Cftr (Rno)
- BICC1 (BicC family RNA binding protein 1): implicated via orthology, IEA based on Bicc1 (Mmu)

Disease: autosomal recessive polycystic kidney disease
A polycystic kidney disease characterized by the presence of multiple cysts located in the kidney resulting from ciliopathy that disrupts the function of primary cilium, inherited in an autosomal recessive fashion.
Identifier: DOID:0110861
Synonyms: AR-PKD; ARPKD; autosomal recessive polycystic kidney; polycystic kidney disease, infantile, type I
Parent terms: is a autosomal recessive disease; is a polycystic kidney disease
Child terms with annotated genes: polycystic kidney disease 4 (1); polycystic kidney disease 5 (1)
